Organism: Mus musculus
Source: miEAA, miRPathDB GO Biological process mature

microRNAs (3):
- mmu-miR-222-3p
- mmu-miR-1a-3p
- mmu-miR-206-3p

microRNA set: positive regulation of DNA metabolic process
